Organism: Homo sapiens
Source: Harmonizome dataset ChEA Transcription Factor Binding Site Profiles (part 2 of 2)
Set type: transcription factor binding site profile
Association: gene-transcription factor binding site profile associations from low-throughput or high-throughput transcription factor functional studies
Measurement: association by data aggregation

Genes, continued:
ACY3, KLF7, GFPT2, CTNNB1, MAGOHB, XKR7, AACS, TGFB1, MMAA, TIAM1, ZNF674, HELZ, CLBA1, SDAD1, KCNIP2, MGLL, RTTN, CLCN6, ERI2, ELF1, SPRTN, TFCP2, PACS2, TNNI3, NSUN6,
VPS37B, CPAP, LDLRAD3, CDYL2, MRPL12, TFG, CD34, CFL1, NFE2L3, RBFOX1, RGS12, ZNF276, YTHDC1, SRSF5, FAM197Y2, TPD52L2, TRIP13, GATD3, UBA2, KCTD1, NDUFS5, STOM, C8orf76, GALNT15, LINC00339,
ELAVL1, CHRNB1, SENP2, FIS1, ZNF408, SYVN1, GBP5, RPL19, ZMYM5, TBX19, OR4F16, CYP11A1, RIOK1, EMILIN1, ITK, RAP2C, CD276, RNASE3, PPP1R12C, KLF16, PPM1B, GPR61, GAL3ST2, RHBDL3, GARS1,
PGGT1B, BLZF1, AKR1A1, PRPF39, SGO1, MTRF1L, FAM149B1, ZKSCAN5, HPCAL1, ZNF517, USO1, ABCF3, PNN, NOP10, MSL2, CHD1, NABP1, ANKRD40CL, ZNF235, MELTF, DUSP22, ACACA, NPFF, PARP4, EEF1G,
FKBP5, ASGR1, GMPR2, GALNT7, DIMT1, RNASE1, TSPAN9, EPM2AIP1, PDE9A, MTA3, CTSC, SOX9, SLIT3, CNOT10, MYO18A, ELP1, NINJ1, PTGDR, ZNF547, CCDC22, ELF2, EIPR1, MYO9B, CSRP1, RPL29,
ZNF638, C19orf25, TP53TG3, PXMP2, NME9, TTYH3, MIR611, FBXW9, DNAJB14, TBL2, CEP44, CYB561A3, ZNF229, CD226, C1orf74, SNX17, ANXA2R, CHD9, SMARCAL1, EBNA1BP2, DIO3, AZIN1, CNOT11, TMED3, SP100,
YARS1, WT1, ST18, SPC24, ALOX12B, BET1L, EFCC1, ARHGAP30, SFRP4, RNF38, PTRHD1, EIF5A2, CFAP210, CIAO2B, FBXL19, OSGEP, TEX10, SLC8A3, NDUFS1, SH3GL1, EEIG2, ZFYVE19, WDR24, CD1A, POLI,
TNFSF9, MEX3C, TAOK1, CERS6, MRPS34, ABTB1, TUBD1, TASOR2, TXNL4A, STK35, INO80C, SMIM8, NAA35, IL1A, UBASH3B, LOC100131691, DCLRE1A, MCM7, LTB4R, CLEC3B, MRPS18C, PDGFB, PIGW, RPL36A, SLX4IP,
SIGLEC9, NKPD1, RPLP1, SUSD6, PRKCA, HNRNPK, HEG1, CEP120, RABGGTA, PLCB3, NBPF10, MANBAL, GNG5, STT3B, MYO1F, PRDM15, POLR2H, GOLGA2, PELI2, BRI3, TUBB4B, SUGT1, RIPOR2, C6orf120, ADAM8,
PRPF31, VSIR, RNPEP, TMCC2, BLOC1S5, ARMC6, PTP4A3, UCKL1, AUTS2, CACNA1B, SLC35B4, EGF, GTF3C5, SYNJ2BP, SRRM1, SP2, SENP5, PIGB, LACC1, EIF3L, F7, ODAD4, CELSR1, ARHGAP27, MAD2L1,
IDI1, ARPC4, LINC00467, MAPK14, RPL37, PCBP1, ULK4, STAT2, WAS, SERPINI1, TPST2, LCTL, RNF216P1, MIR202, BZW1, M6PR, MTMR2, SPACA9, ASPG, WDR26, HSD17B12, KLF3, FBXW11, VPS18, ARHGAP18,
PLXNA4, PPP1CB, MAD2L1BP, NOP16, SGTA, ITPKC, MED6, EXOSC4, ABCB5, PTK2, PTPDC1, DDIT4, CRACD, TYROBP, ZDHHC7, MRTFA, NHLRC1, GHR, ATIC, TMEM62, HBEGF, SPTY2D1, RIOK3, SDHAF1, YPEL3,
PLXND1, PODXL, DOCK1, GSR, MASP1, PRMT3, RHBG, VMA12, ATP1A1-AS1, NANP, ANKRD17, GON7, CTSZ, SLC38A3, TRAPPC2, GRIN2D, CDK15, SPATS2L, MAP2K2, YEATS4, N4BP2, HNRNPUL1, GSG1, NCKAP1, MICU2,
HSPA4, G3BP1, SREK1IP1, SMOX, PICALM, POLE3, POU4F3, ITSN1, DCANP1, SIRPA, LAMC3, HECA, SLC6A13, NOTCH1, SOCS3, RBFOX2, RANGAP1, CPNE8, BTN2A1, CAMSAP1, CTNND2, PENK, FBXL15, ARL4A, XKR6,
NLRP6, ATR, ZNF484, INPP4A, RYR1, ALPK3, C2orf42, MIEF2, LINC00200, ADIPOR2, MMADHC, PRKAR1A, STAMBPL1, TRPC1, GPR68, UBR7, IRS2, SLC4A1AP, LRRIQ3, XRN2, EXD3, CLASP1, MACF1, KDM8, VIRMA,
MTF1, MED11, ACTR3C, SFTPB, NXT1, ITGB5, LSM8, ZNF490, PPFIA3, LINC01599, SKP2, CRIPT, PABIR1, UBE3B, SETX, DYNLT4, NKIRAS1, SLC2A8, CHPF, MIR23A, USP36, CACNA2D4, HDIP1, STRA13, DUSP6,
CENPT, OGG1, ACOT11, TNFRSF9, ZNF177, KARS1, KIF13A, RNASEK, TMEM39B, KATNIP, UGDH, ADCY2, EFTUD2, SERPINB9, NHERF1, MEGF6, KRT77, PRSS1, ST6GAL1, ATF1, DYNLRB1, MCPH1, CYFIP1, SULT1B1, GOT2,
BAG5, CFAP20, TMEM138, ZSWIM6, CACNB2, ZNF75A, ECSCR, LPAR1, TMEM121, TNP1, CCDC69, ZP1, CD33, ZNF716, CYRIB, KAZALD1, NPY4R, KIRREL1, LYPLAL1, MYOM2, CPNE1, TRAF3IP3, RRM1, ZNF837, CHMP5,
LCN9, RBMS2, RWDD2B, RUSC2, CAPN8, ZNF569, LYPD6B, NEURL1B, TMED7-TICAM2, RCN3, PREB, MAP3K8, ENTREP2, DNAJC24, RPS14, PLEKHG4B, SERPINE1, RAD9B, CREB3, ADAM19, NINJ2, LMOD1, AHRR, ARHGAP20, HNRNPA1,
TAF1A, DSC3, TTC14, LAMB3, APOBR, APC, CDKAL1, ZNF286A, CRELD2, CIC, DHX33, SNU13, ERCC3, USP32, PLCL1, TET3, EXOC4, CCDC9, DHTKD1, SBNO1, EMC6, ACSBG2, KCTD10, ADAT3, CTU1,
SLC30A5, ACTA2, RUFY2, DCDC1, TM9SF4, MICU1, ZNF133, LIMD2, NUFIP1, GUCY2EP, TAL1, UTP14A, COL6A4P2, MAGED2, APCDD1, PEDS1, UBQLN1, AADAC, SLC45A4, AP3M2, SLC35C1, ERCC6L2-AS1, CDH23, CEP76, RARS2,
XPC, MYBBP1A, NACA, PSMC6, ZFAND3, DNAI7, IL21, CRKL, DHRSX, CHURC1, TLNRD1, LDHA, NEK10, SNIP1, OR7E91P, GPR20, UBAC2, NUP210, INTS9, IFNGR2, XAB2, VANGL2, DRC10, APBB3, BBC3,
NME8, PLB1, LYRM7, ORAI1, C17orf100, NKIRAS2, ST8SIA1, MTMR4, DPYSL2, FBH1, ZNF599, PCBP3, NIP7, RBFA, C2orf68, WDR83OS, NFKB1, PRX, AMOTL2, MAL, TAF12, RFX2, CAVIN2, TOMM20, TSR1,
GABBR2, RYR2, RRAGA, RBM17, DDA1, LCOR, GFM1, OR4A5, ACYP2, MYCL, PYM1, PAQR7, STOML1, RCAN3, CA5BP1, OR1F1, ZNF321P, POGZ, RRP12, KLHL28, PGBD4, CCBE1, FASTKD5, IFT70A, NEBL,
TPM3, SNRPB, SAMM50, LSM4, PDCD7, TMEM127, ICE1, NUP54, OSTF1, CTTN, GSTZ1, SH2B1, NDUFS3, HAUS5, CLN8, PAG1, RBM18, NUBP2, CPLX2, OR4D11, PSMA3-AS1, C18ORF21, TMED9, ZSCAN25, SSTR3,
MEIOC, SHANK3, DNAJC5B, TOX4, PUF60, AKNA, SNRPD3, EPHA1, SPI1, STK4, ITFG2, TMEM87A, KCNK12, FLYWCH2, USF1, MIR9-1, NDUFA2, GALNT17, LMTK3, CCNH, FKBP14, DNM1P35, ZFP92, TIPE3, ZBTB24,
TOGARAM1, IGFBP7, INIP, ABCC1, FAM157A, PBX3, KANSL3, FKRP, RSL1D1, ATP10A, POLR2K, AGPAT5, SHPK, RBM12B, TSGA10, RASA2, RIMOC1, PPP2R3B, CCDC122, TMEM92, EDC3, TUBA1B, ERC2, TMEM87B, TSLIG3A,
URB1, HIGD2A, PTTG1, SCARNA15, ENTPD6, APPL2, GLYCTK, SH2B3, NOL12, PSMG4, RBSN, SLC35D4, HIRA, LTV1, RBM34, ABCA7, RPS27A, NDUFA6, GGPS1, BBIP1, OTUD5, ZNF576, PGPEP1, ARHGDIB, NCEH1,
SUCNR1, CLSPN, SNAP23, COPS7B, NFAT5, PLAGL1, NHLRC2, KBTBD8, CALU, TRMO, AGGF1, CPT2, SLC30A6, MAGEH1, NMNAT1, RPUSD2, TRIO, GRSF1, COP1, ZCCHC3, LOC283332, ARHGAP1, SNAI1, PARN, KLK10,
TTC9, CD55, PMS2P3, LIPA, SEC11A, DIDO1, SMIM29, TMX3, MGC72080, HSPBP1, CD1C, POLR1E, GLCE, BCORL1, SERPINB5, ERC1, PSMB4, PREX1, JAK3, ARPP19, LIPE, COA8, B3GAT3, TTC28, CHCHD3,
FGD6, TG, GFOD2, HERC1, JMJD4, HSPA5, MPZL3, RGS14, ENTREP3, PLCG2, RPL18AP3, ITFG1, TMEM216, GSTO1, MLXIPL, CEP350, SLX4, CEP72, RPP14, PVALB, GJA5, ACOT8, ARHGEF3, CHRM3, PIBF1,
GLTPD2, MRPL58, PCTP, FMC1, ZNF699, ALG13, SNED1, ARPC3, PSMB10, IL12RB1, RARS1, FBXW2, ARFIP1, TSG101, LIPT2, KIF2A, MTFP1, MMP28, C3, ACSS2, NR4A2, CCDC68, TBX10, MIR130A, HEATR5A,
TTTY3B, GLT8D1, PWWP2A, HERC4, DNAI3, MSN, DHCR7, TOGARAM2, IFT70B, LOC100133050, RECQL, PDZD11, IQCC, LOC100134868, PEX6, ITPA, ARID1A, ABT1, PSMD14, ATP5MK, ARRB2, ZNF160, UNC13D, SSBP2, ZNF284,
PARP11, LSM5, SIRPG, SYNJ1, TAF15, MORC2, GSK3A, CCDC174, ARHGAP22, S100A11, NFE2L2, FAF2, POT1, VRK3, CHST1, EXOC1, F2R, TRIB3, ATRN, CENPQ, LGALSL, SRC, XTBD1, SOCS7, ZNF689,
CRLF2, USP20, FUBP3, ANKRD26, RPL24, HPSE2, SENP7, CDK20, PSMB5, SCAF11, KBTBD11, CYFIP2, CDK11B, GP5, RPA2, SAMD4A, PFKM, MAFA, ACBD5, RPS3A, RPRML, CCDC12, DCP1B, HEATR5B, PLAA,
CCDC15, GSTO2, COX7C, SDE2, DCTD, TARS2, ARHGEF15, ZC3H11A, PARL, CWF19L2, SETD4, TM7SF3, R3HCC1L, CHCHD2, CMKLR1, ARID2, NRGN, IRAG1, DDX55, ZNF263, SUGT1P3, MOCS3, ARHGEF18, MARS2, PSMD7,
MRPL48, PREX2, EXOC6, QNG1, SPG11, ACCS, MYO1G, EED, TUG1, PRMT7, ZNF227, MCM8, FAM110A, SPATA16, GPC5, TRAPPC9, UBXN2B, ORC5, KLHL36, AKR1E2, COX8A, KRABD2, PPBPP2, WNT10A, MIDEAS,
ROPN1L, LRIF1, DNAH2, EIF5, INF2, RPL10, MMACHC, RRP9, INTS10, XPO6, MAFK, ZNRF1, CSTF2, SLC35H1, FAM168A, LOC284798, CES1P1, ZNF706, CCR7, STON2, MYO5C, DBT, WDR48, WDR83, TPO,
PI4KA, GALNT10, DNAH10, RNF25, STX18, HOMER1, EGR3, ZNF567, FLT1, TFF2, SYCE3, ZNF621, SNORD7, C11orf24, APLP2, CENPM, TMEM40, NCAPD3, MIR200C, STRN, DIS3, GRB2, PDE10A, ABCB9, ZSCAN22,
TAF10, CDH13, XRCC5, AGAP2, RPL32, BANF1, ZFC3H1, SAAL1, DHRS7, TIPE2, STRN4, SLC6A2, DNAJC16, SPRED2, RPL30, COMMD5, CYP2A6, TKT, POLR3D, PRKN, WDR12, KLF17, AP1M2, USP24, HIVEP2,
SEPSECS, RNF125, PRR4, IFFO2, NXPE3, NCRUPAR, PHLDA2, MAB21L4, PDCD11, FAM86C1P, SEPTIN9, DDX27, RDH13, SNORD83B, ATP6V0E2, CORO1C, PPP2R2B, ZNHIT2, PNLDC1, ZNF672, RAI1, BEX3, TGDS, DNMT1, CSF1,
ZKSCAN7, RPL36, PUM3, CMTM4, SAMD15, DNAJC1, LUC7L, EIF3G, WDR13, LAMTOR3, SPACA3, KRTCAP2, TSKU, STPG2, HIGD2B, MAPK7, MDN1, DMRT1, RAD21, NUDT15, PLAAT3, CACNB4, GFI1B, TRIT1, SLC25A40,
SUPT6H, ATP5MF, SPSB1, MRI1, SLC9A9, TGOLN2, RAB17, PAGR1, MPHOSPH6, ELOF1, NUP155, BAALC, HELQ, IGF1, GYPC, DPY19L4, NDUFAF1, EML2, TARS1, MFAP3, EPC2, CCDC150, SETD6, EVA1C, TARP,
ZNF846, SMARCC1, CRYZ, FADS1, ZNF460, KCNN3, GTPBP4, TTK, DNAJC7, ANKLE2, HEATR1, RAB18, GALNT13, DTD2, INTS3, TAF13, STAT3, FLOT2, SERPINB7, TXLNA, SNRPA1, GRAMD1A, RAB3C, IRF5, TSC22D4,
ZNF84, NLGN1, ABI1, EIF3H, CDS2, ZNF394, TMEM230, ICA1, CHMP1B, GSPT2, TNKS, PARP6, WSB1, SCN4A, FAN1, CCDC127, ODF2, NDUFS8, PDE2A, BRIX1, LOC728323, ERMARD, ZNF2, SLC25A1, RPL41,
TRIM47, MIRLET7G, ZNF528, PRDX5, YKT6, CELSR2, SASH1, GATAD2A, TRIM62, PRRG2, SF3B2, CLTC, LZTS2, LOC115110, PPCS, KMT5B, TMEM223, ADAM10, SLC67A1-AS, ZNF524, LGALS7, ABRA, AFAP1L1, PTMA, ACP1,
TMEM120B, NPTX1, SBNO2, AFAP1, TMEM86B, BMP8B, PNPT1, GZF1, EAPP, FAM161B, LOC113230, MED10, NDST1, BUD31, RCN1, ALOX15B, XPO7, NTSR1, LYSMD1, PRPF38A, PKIG, FAM8A1, WIPF1, SPMIP7, RPS27,
HEY1, DIO2, CLINT1, MAN2C1, INTS8, PMPCA, ZNF780B, TRIM13, CEACAM21, VSTM2L, TMCO1, CHRNE, MRPL40, SYCE2, CDC42BPA, CIMIP4, BMS1, SYS1, C14orf132, TMA16, GAB3, CRTC2, C4orf33, NAA50, H1-3,
ATPAF1, DNTTIP1, ZNF121, CAPG, LIAT1, HDLBP, TBC1D14, C19orf53, GOLM2, STXBP3, CAPRIN2, YWHAZ, TEX44, IPO7, ANKMY2, PNISR, GSAP, GALNT1, TRIM22, TECPR2, SCPEP1, DCUN1D3, YPEL5, MIR646HG, TCTA,
RINT1, PXYLP1, COMMD10, KIF3B, USP44, SMIM14, APEH, SRP19, IRAK2, ZNF778, MYRIP, LEKR1, DPY19L3, ERBB2, IDI2-AS1, MTF2, H3-3A, MRPS21, ARHGEF17, YES1, CKLF, SCNM1, ARMC5, SAMD12, ZBTB7C,
THOC3, TAX1BP3, TSPAN18, TTF1, PRKCE, LOH12CR2, TUBA1C, TIMMDC1, CLP1, SLC20A2, CR2, PFN1, GGA1, RUFY1, CHIC2, MRPL13, CPEB4, TESC, ZNF622, PTTG1IP, CHRAC1, PTDSS2, FOXK2, AKAP10, TLR2,
NMUR1, CCT2, ORC3, ZBED8L, LINC00207, HIP1, TMEM33, WASL, SIKE1, MYT1L, LDLR, ANAPC13, RIPOR1, PSMG3, POLA1, SRCAP, SEMA7A, USP1, PKIB, RPL4, UBE2Q2, RYR3, IER5, COA5, NR4A3,
EHMT1, ERN1, MRPL23, MIR365B, CTBP2, PER1, CAGE1, DNMT3A, TRUB2, PHKB, KANK1, DFFB, NIT1, ICAM2, POC5, MORC3, OR6A2, RXRA, KLC1, UBOX5, LOC90784, ALDH9A1, PRDX6, GYG1, SCRT2,
ZNF532, PTPN23, RADIL, AAAS, NCR2, ATP5MC2, AMOTL1, FKBP1A, NAIF1, PPP4R3A, ADAM17, TRIB1, ZNF8, NME1-NME2, PCOLCE2, GRIK1, MYL10, SH3BP1, NUDT1, TECPR1, EIF3D, ANKRD13D, TXNL1, COL6A2, TRAPPC2L,
ARL5B, H4C2, ARL6, LRP3, MRGPRG-AS1, PIGH, ARHGAP19, LRRC8B, ARID5A, HLCS, SH3BP5L, ZFP36, RPP38-DT, MISP, C1orf159, PIP4K2B, CDK13, KAT8, NFIC, DHX37, CAPN5, PTHLH, MYO7A, EVL, HTT,
TM2D2, SERTAD1, GAPDH, RPS7, GLE1, SLC35F5, TVP23B, SMIM15, CSNK1G2, XBP1, SDF2, CHCHD5, DLGAP2, HDHD2, ZNF461, NIPAL3, CDC42EP3, MAP3K6, TOE1, SLC16A5, LARP7, CAPN13, MKRN1, PBX1, CCSER2,
LINGO3, PGF, SNRNP200, RBM3, USP48, PPP6R1, UBE2B, HEXIM1, DDIT3, SNAPC5, SNAP29, GNAQ, PODNL1, HOXB1, CCDC157, DOCK8-AS1, IFT27, RPS6KA5, PIP5K1C, PSEN2, IFNAR1, NDUFB3, GNG8, ESM1, CFAP58,
PTPRF, HPCA, NOAZFP, FAM43A, RPL18A, ATP4A, ADRA2C, AGO3, DCP2, LINC02693, IER2, KSR2, COA1, SRRT, SIGIRR, ZNF77, TMEM102, RASGRP2, PPP1R9A, BLOC1S2, SEC24B, SSH1, MIR145, PITRM1, CRYGS,
MIB2, AZGP1, MIR146A, ARK2N, LARS2, ARFIP2, PDCD6, CSDE1, NT5C2, ECHDC2, HMGXB3, SFSWAP, SYPL1, ABHD17A, TMCO6, EIF2B5, HSPG2, ACOXL, WDTC1, SCP2, LSM1, PROK2, ITGA4, ORMDL3, ARID3A,
CD81, YPEL4, PRDX1, MED17, NFATC2, ITPR3, CDC42SE1, NUCLEOLIN, CIAPIN1, ATAD3A, SMIM7, SEPHS2, YIPF2, ZC3H10, ITGA3, RPP40, ZNF473, MLLT1, RPS16, GOLGA1, FKBP1AP1, MAP3K3, RTCA, UBXN8, ZNF419,
MED14, ANKRD42, DOT1L, URB1-DT, ZSWIM7, ZNF704, IFT46, TSNAX, ERLIN1, GNAT3, NQO2, KAT7, MRPS25, BRCA2, ACTL8, MYT1, OR2B6, C19orf47, CRTAC1, SYNGAP1, MTX2, PURB, MYBL1, TAF3, WRNIP1,
AGER, MFHAS1, PRRT2, TRIM41, EIF2S2, MAPK13, PDE4DIP, RPS27L, CRYGN, GADD45G, AKIRIN2, RPL12, POLM, MTHFD1L, CCZ1B, LFNG, ZAP70, VCPIP1, GRB10, DYNC1H1, NOP53, FCGR2A, CGRRF1, KBTBD2, PCDH12,
C1orf105, CTSG, CD164, TMEM71, ARMC7, COPS3, SAG, BTF3L4, NEAT1, TRMT2A, HES5, MUC4, PLAC8, IL4R, PIK3CD, ADGRL1, CAD, TCF15, SGO2, SEPTIN10, PTPRE, OGFOD1, ABCA4, KPNA5, UBAP2,
RPL26L1, SIRT5, C10orf88, MIPEP, GOLGA7, ZC3H15, MIR187, FBXO38, RAB3IL1, COG3, USP4, CHPF2, TBCD, SH3RF1, SLC15A4, IGF2, OPRD1, PLEKHG1, CHD2, SNRPG, PIK3R1, SLC75A1, SIGLECL1, KANSL1, EIF4EBP1,
WDCP, TMEM187, RUBCN, ENG, WDR4, ATP13A1, ZBTB17, STK36, EFCAB3, CD1D, BTBD19, TIMM29, ZMIZ1, ARIH1, SLC33A1, CSNK1A1, ACKR5, HM13, SOWAHC, ZSCAN16, SMNDC1, OR56B1, FYTTD1, ZNF629, POLG2,
GJA4, PACRG, TTYH1, BCL7C, HNRNPUL2, STPG4, C19orf73, CXCR2P1, BSPH1, PDCD2, ZFP14, BECN1, NIPSNAP1, ZNF559, KIF2C, MELK, CDC123, ZNF530, SNORA54, HEY2, PTPA, OR6S1, TEAD3, NAGK, ZNF683,
POLR2G, VPS11, DUSP7, SUCLG2, RNASE12, ZNF558, DLGAP1, TMEM150C, IL1B, CD14, TNFSF14, SYMPK, RPH3AL, ZC3HC1, ZNF7, DEFB115, GNG12, MTA2, BCCIP, DNTTIP2, MITD1, RPS6KA1, TMEM51, DAGLB, ZNF707,
MBNL1, NUDT5, RTL3, TFF3, ARHGAP35, COQ6, DBF4, GOSR1, SLC6A9, CELSR3, SURF4, LOC652276, OR1K1, RUNDC3A, ZNF557, BACC1, ITPRIP, ZNF429, ADAMTS7, STXBP5, MS4A8, MRPL51, GNB4, LYZL2, TBPL1,
DDX19A, VWA8, YRDC, RAB2B, ATP2B2, AFG1L, ANP32A, UNC13B, ZNF175, CDK17, TNS3, ZNF221, MOB4, MKI67, UFL1, PSMD12, MTG2, ZNF335, SH3KBP1, TMPRSS13, HTATIP2, PLEKHG2, FTH1, DCLK3, DNAJA2,
HIVEP1, KIZ, ABCD4, IFT74, BUD13, PNOC, VPS36, OTOS, CPT1A, CLSTN3, CARD8, ECHDC1, DPEP3, PPP3R1, CHORDC1, LDLRAD4, TIGD4, ERCC5, NOL4, GNAI1, FBXO31, EIF4EBP2, FTSJ3, PIGC, SFT2D1,
FBXW7, MAGIX, PPP1R3G, CFAP61, MFSD8, GDF15, VTI1A, AVL9, SVOPL, TMCC1, SLC44A2, TANK, MRPL49, NEK3, SETD1A, PEX7, KIF23, MUS81, HJURP, LYZL6, PF4, ADGRE3, CDCP1, CENPN, ZC3H4,
SLC8A2, HAX1, GGT3P, MIER1, ZMYND8, KLHL3, DNAAF2, MTBP, MST1L, EIF1AD, TNFAIP6, ZNF230, DHX8, SNAI2, CRNKL1, LOC100268168, FAIM2, LOC145837, URM1, LRRC45, EID3, TTC17, DAZAP2, TTTY18, GCSAML,
DRC9, MLST8, PPIL1, SAMD14, CRK, FRG1BP, ADAMTS2, PIGO, CENPC, BRF1, TBC1D22A, RSU1, MED31, CREBZF, IL2RB, UQCC3, FGF14, TRAPPC2B, ZNF667, UBE2V2, CEP135, DRGX, MRPS15, THUMPD2, VPS13B,
ZCCHC9, WDR88, STIM1, METTL6, STARD13, RPSA, SLC6A6, TGS1, ZNF570, ULBP1, CMTR2, DDX47, TNFRSF14, ARCN1, SMC1A, TCP10L, ERLEC1, FAH, UPF2, PDPK1, LOC399815, SERHL2, CATSPERZ, XRCC4, NIBAN2,
VPS4B, RPS29, RALGAPB, EPS15, PYGO2, SPA17, SNX14, SUPT5H, C14orf119, VCF1, CCL19, CST13P, MGAT1, ZNF668, TMEM154, ORMDL1, ZNF304, MFSD2A, WDR73, GDAP1, CINP, OGFOD3, SASH3, FRG1, SLCO3A1,
MARCO, WDR11, NARF, MDGA1, NEURL3, SNUPN, DCAF13, KIF9, C1QBP, LRRC61, TSC1, ENY2, NSUN5, BIN2, ZNF784, OTULIN, USP30, PTPRD, TAC4, NCKIPSD, ZNF18, HEXIM2, GOPC, NUP160, CST8,
LINC01565, MAP2K7, CSF2RA, STAT1, RFTN1, PPP2R5E, RFC5, GMFG, NLRP11, ACSF3, PKM, ETS2, PTPN18, SDC4, PARD3, GNS, CARF, CXCL14, BTG1, ANXA11, BAHCC1, KIAA1958, NXF1, PHF21B, CHST6,
BCAN, MESD, CCDC137, LOC100130987, PEAR1, ING1, SMG6, TRAPPC13, SLFN12L, CZIB, UBXN1, UQCRFS1, LGALS3, CYB5R4, WDR43, SLC25A45, PPM1H, TCEAL9, SH3BGRL3, RPL27A, EIF3M, FBXO8, ZBTB42, NUFIP2, DDX56,
TLE6, ARHGAP24, ABHD2, ARRDC2, SVOP, LINC00526, VMP1, JUNB, CRYAA, GNPDA2, EML1, ZKSCAN4, NDUFA12, KCNQ1, KIF4A, OAF, EPN1, VIPAS39, LOC645752, HMBS, NELL2, EBF2, TAB1, S100PBP, OR1E2,
BDNF-AS, USP10, LSM7, NLRC5, EPB41, LOC650226, H3-5, TRMT6, BAD, DSN1, SEH1L, AP1G1, ESCO1, HNRNPH1, FLJ36777, THRA, MIR632, N4BP1, LDAH, ZNF542P, NRP2, SPOUT1, SLC2A1, PSMF1, MIS12,
ZFP3, WEE1, FNDC11, SSPOP, LINC02897, TOPAZ1, FAM66D, AMIGO2, PDE11A, HADHA, RYBP, ZNF561, MAPDA, ZNF22, CELA3A, HSCB, EXTL2, CCL25, DHPS, AGPAT3, CYP4F2, CHST13, CSRNP1, ZNF875, WAC,
COL18A1, ZNF174, GPATCH2L, PCDH15, MDM4, ELK4, SULT6B1, DNAJC14, ASGR2, ACTR6, OR4C46, CDH12, S100P, SLC17A9, ZKSCAN3, PTER, BAK1, ACTR2, BLOC1S6, SNORA16A, MAP3K13, SHQ1, KCNMA1, HTR3E, ZNF416,
CBX4, CMAS, IL2, GNA15, PRDM16, TNIK, NCSTN, TNK2, CHKA, UQCC4, AQP7P1, ZNF787, FAAH, GNA13, CITED2, HNF4A, TIMCCP1, SLC9A1, TULP1, TERF2, STX12, TIMM10B, CROCCP2, COX6B1, SEZ6L,
HTR3C, POLR3B, PDE1B, PPP2CA, NOL10, DUSP16, TMEM128, HMGN1, TRIM25, WDR18, DHX30, MRPL47, CAPN12, TRPM3, ESPNP, PRKAR1B, LOC100289511, THRB, RPGR, BIRC2, WBP1L, ZFR, ANKRD30BL, LMBRD1, CD9,
MC1R, BORCS7, PRH1, SYNE3, RBM5, COA6, IL10RA, SLC5A9, PCSK6, OSR1, HDAC9, ANKRD44, KIRREL3, VPS29, SLC60A2, GNE, TRAF7, CHST5, MATCAP2, EMC8, PPME1, TRNP1, MIER3, UBE2V1, SRSF9,
VPS39, THAP2, ZNF155, CFAP263, LOC220729, MRPL3, CNTNAP2, PADI1, PPHLN1, H2BC5, FRMD8, ZNF586, TOR1AIP2, AMD1, ZNF267, FBXL17, MTMR14, PKD1L2, ELP6, PRMT2IP, SYAP1, TNFRSF19, PRKD2, TSPAN5, IVNS1ABP,
COPS5, DEPDC4, CBX8, KIF20B, COL24A1, PAX8, NDUFV2, LRRC47, RB1CC1, ZBTB10, CYP2W1, PHF20, DNAJB12, DMWD, SIN3B, NENF, UTP6, RAB4B, SUMO1P1, PRKAA1, SEMA5A, RNF214, SDHAF3, C22orf23, FAM89B,
JCAD, SF3A1, PRMT9, GPR142, SEC23IP, JADE1, CD58, KDM3A, CHST11, OSBPL3, CEP63, OXSR1, MALAT1, PRPF6, MORN5, APCDD1L, MIRLET7A1, TRIM8, AFTPH, RBM33, CPSF7, SPIRE1, CLEC1A, RARA, NLRP5,
TATDN1, MRPL45, ZNF774, SNORD37, SLC26A2, C1orf116, RAP1GAP2, C1GALT1C1, JAGN1, GRIP2, MAP3K5, TBCE, UCK2, KIAA0825, ZNF800, TOR1B, TSSC4, OXSM, RCBTB2, GPR137B, MAP1S, NIPBL, TAX1BP1, SDHAP2, SLFN14,
ECE2, MMEL1, MTX3, GPRC5C, CECR2, ITPR1, VCAM1, ERLIN2, STX4, GSX2, DUSP10, SNRPD1, ZNF185, TPRKB, SPICE1, LOC728613, P2RY2, SSTR2, DPH3, FBXW4, TLR1, EEFSEC, ZNF790, LINC00323, STXBP2,
PDCD6IP, EFCAB11, ST7, MAP1LC3B, CHCHD6, PUM2, ARHGAP25, PRDM12, FOXA2, CACNA1I, SIRT6, POLR2M, FNDC3B, POLA2, COL6A5, TGIF2, BLOC1S1, PFKP, SUGP2, IGFBP5, FCHSD2, WASHC2C, FPGT, TRMU, PDSS2,
PPP1R3B, FAM81A, DHRS3, SMG9, SLC25A3, EGFL7, TAF6L, ABCG8, LINC00324, VSTM2A, GPRIN2, RACGAP1, AKAP7, PAQR4, CRY2, MRPS14, THEMIS2, ADAT1, GPR35, INPP5A, KRT17, EBAG9, POLR2I, ZNF433, CMC2,
YIPF3, GPR6, DET1, SERPINB12, SNRNP35, GMNN, LINC03040, KLHL18, ELOA, DPP7, MLN, ASH2L, NSL1, MIR30D, FBXO46, CEP43, RALY, NFYA, SLC39A9, BIRC6, RACK1, PKHD1, RAB43, SEC23B, ATAD1,
MIR142, GHRLOS, SPRY2, GRK6, MIR597, ZNF485, MEDAG, EEIG1, MAB21L3, RAB6B, GRID1, ELP2, PDZRN3, NME7, HOMER2, PPP1R9B, HDAC4, ENOPH1, HNRNPA3P1, MIR147B, HMGN2P46, BCKDK, EME1, ESRP2, ANKRD30BP2,
CCNT1, PRPF4, HNRNPD, LOXL1, MINDY3, ASB8, TTC38, TREX1, SYF2, ASAP2, ZNF568, TM2D1, EMC9, NPRL2, MAP7D1, INHBC, CBFA2T3, HAUS8, CDC5L, CCDC88C, GJA8, SZRD1, RABEP2, CHST15, LGALS2,
OR2W3, P2RX4, RHOU, SLC25A10, NFXL1, MOV10L1, ELF5, AXDND1, CMPK2, TCERG1L, STAG1, KDM5B, LYPLA2, SAFB2, RNF6, ZNF222, ZSCAN12P1, PHACTR3, HMGCS1, AP3B2, DNAJC12, ALG1L2, CYP4A22, AFG2B, ZNF207,
CAMKMT, TGFBR2, SVIP, SHOX, TNFRSF13B, GDAP2, ENO1, FAM41C, PDF, MKS1, CCNI, GTF3A, RAD51B, TEKT5, PIH1D1, SLC1A7, ZNF792, TMEM52, PTRH2, TFB1M, EXOSC3, CREG2, NUDT22, RAB35, ATM,
KCTD5, SEC22B, FAM9C, BCL2L13, RESF1, AP1S2, RFT1, ZNF329, TTI1, CDCA5, TMEM258, ID3, LYN, INTS12, KREMEN1, IFT122, NPAP1, C6orf52, ATP13A2, JOSD1, ASNS, RPS25, CCP110, CCDC3, CERS4,
LMNB2, EID1, ANTKMT, APOL6, ADORA3, LOC100294362, TUBB7P, PRKCQ, GPATCH1, DUSP3, HIPK2, TTC29, MRPS33, SPACA7, FOXJ3, KLF9, VAMP5, YWHAG, FYB1, DCAF5, SBDSP1, TRIM59, GTF3C6, ZNF420, NUAK2,
ZNF549, CFAP57, TMEM198, CHLSN, MRM2, ODF2L, C5orf34, PHB2, BCAS2, TSR3, PRKG1, C9, FOXP4, ASXL2, OPTN, ADPRM, EFNB3, CALM3, F11R, IRF8, TFIP11, TBC1D8, H3-3B, CHRNB3, TMPO,
CALCOCO1, GTSE1-DT, FBL, LY6H, FBXO33, PRDX3, SLC4A1, KIAA0753, VWF, KIF18A, DR1, MBD1, UBXN4, PFKFB3, SNAP47, FEM1A, CEP104, ZCCHC24, WBP2, TXNDC17, MYO1B, RIPPLY3, IVD, MMUT, ITGA11,
ENTR1, PLXNB2, PCMT1, DSPP, LAPTM5, AHSA2P, SH3TC1, GNG7, DPH2, PEX1, OCEL1, COPS2, CNDP2, METTL18, MAN1C1, NLK, FBXL9P, MIR339, CHODL, RAB3GAP2, PRR20A, SLC30A3, AP4E1, WNT5B, FASTKD4,
ACSBG1, TXNRD1, ARIH2OS, WDR54, KLF2, TRMT11, NES, TRIM48, CXCL17, SYNE1, C1orf174, ACTN1, DCTN4, LINC01548, ZBTB11, UBR4, RPL7L1, CYP2F1, CTNNBIP1, RSL24D1, ZNF594, DEPDC1B, PRKAR2B, ZSCAN31, NAXD,
SLC9A7, RFX3, PLEKHO2, PLIN2, SFMBT1, TUBB4A, GARIN5A, GEMIN7, TNFRSF21, CD4, ADAP1, MLH1, CHN2, LCP2, RABIF, PPIL2, TES, PTCH1, PLEKHA8P1, SHC1, NFATC1, RICTOR, DCST1, GHDC, ZNF529,
CFLAR, POLR2C, ATP5MG, EXOC6B, MDGA2, PIK3CA, UPB1, LSM14B, MAST4, LONP1, RRS1, C14orf180, DNAH8, CHD5, SLC26A6, TRAPPC4, ADAMTSL3, ZNF585A, ZMAT4, UBAC1, UQCC1, SNTB2, CFAP43, DHRS13, LGALS1,
FBRSL1, GCOM1, SYT6, NDUFS2, LINC00652, PAPOLA, GUK1, TNC, SLC1A4, CLDN10, LEMD3, LYL1, LRSAM1, UBL7, PDRG1, SFI1, MYL12B, FBXW8, LOC642852, SDHAF2, RAPGEF4, RRM2B, MED23, KDM2A, ZNF169,
CDKN1A, CLMN, SNX29, LCN2, P2RY6, CES3, CFAP53, LINC02913, HYDIN, CSTF2T, LAMA3, CD27, LINC00319, EEF1B2, GHRL, TPGS1, H2BC12, TMEM79, SLC25A14, CES4A, POU2AF1, CPAMD8, HSD17B2, GLT6D1, TIPE1,
TMEM63A, CCR1, PVT1, PCMTD1, ZBTB2, NUF2, CSAD, SOD2, RHCG, PTPRN2, RBM39, TM9SF2, ELK3, FLJ36000, ICAM1, FAR2, GJB7, SERPINH1, LGI2, TNRC6C, FOSL1, SNORA14B, CHMP3, ADGB, PTGS2,
ZNF829, DIP2C, COLEC12, HECTD4, PTPN14, ST3GAL5, BIRC8, ZNF471, PGS1, DENND6A, LAS1L, ATP5F1C, TRIM36, LTN1, FGFR3, PDCL, STMN3, LTBP1, NFYB, ZNF132, CIAO1, MAP7, ZNF383, SP4, FARSA,
TP53RK, ACVR1, CDK5RAP3, SMG5, DPEP2, MVB12A, RAPGEF5, MADD, RILPL2, MMAB, SLC7A7, PALB2, KDM1B, ATP5ME, CAPNS1, ATOSB, ZC3H18, ORC2, NKX6-2, BCAS1, CWC22, TFAP2E, IZUMO1R, ERCC1, PHTF2,
USP5, SRBD1, FEN1, DOCK5, AGRP, CREB3L2, PFDN5, TTC9C, DTNBP1, TBC1D10C, EPHA8, CBX7, ZNF546, OR4D1, CEBPZ, DDX42, C1RL, FAM161A, KBTBD12, NRXN3, NOLC1, GOSR2, NOL7, ZNHIT1, ANO6,
ZNF268, NUP58, RPS5, DDX49, CKS2, VPS26C, INO80B, METTL3, MRPS26, IMPA2, DLD, GRPEL2, LOC440461, CRIM1, TMEM131, EIF3K, CUTA, RPL37A, ATP6V1A, OXNAD1, KAT2A, SSR1, RNH1, COQ8B, BABAM2,
MIMS1, SRA1, SLC30A7, THAP6, DNAJB6, INSYN1, TMIE, PEX39, NOC2L, RPL11, CPNE9, ARPC5L, CAB39, POLR3A, NGEF, ZNF469, SEMA5B, TPMT, NONO, ARHGAP45, ZC3H13, CLHC1, SKAP1, CCR3, PSMB1,
RALB, RPS6KA2, AKIRIN1, MAP3K1, PSME3, SPARCL1, SPAG7, WFDC3, RGL4, FGFBP1, BAZ1B, DGUOK, SNRPE, ZNF274, SLC25A29, UNC45A, FOS, DAB1, CSTPP1, TSPAN16, DEPDC5, TNFRSF1A, AHSG, MTOR, CSF2RB,
PDE4B, ZNF226, C18orf32, POTEG

Gene set: FLI1-21571218-MEGAKARYOCYTES-HUMAN
Study: PMID:21571218
